microRNA: gga-miR-24-5p
Species: Gallus gallus
Database: miRDB v6.0
Method: targets predicted by MirTarget, scored from 50 to 100; a score above 80 is most likely real

Predicted targets, score 80 to 90 (24):
ABCB7, ANKFY1, AOAH, C6orf62, COL1A2, DENND5B, FARSB, GGT5, GYS2, HIVEP3, HSF2BP, KLHL1, KPNA4, MIOS, MYLIP, MYRIP, NXPH1, PSMA7, PTPN11, PTPN7, RHOH, TOP2B, URM1, VSTM2A

Predicted targets, score 90 to 100 (6):
- PTBP2 (polypyrimidine tract binding protein 2)
- PPP2R5C (protein phosphatase 2 regulatory subunit B'gamma)
- CNR1 (cannabinoid receptor 1)
- CD36 (CD36 molecule)
- PIP4K2A (phosphatidylinositol-5-phosphate 4-kinase type 2 alpha)
- MYO10L (myosin-X-like)

Transcript models since retired from RefSeq, score 80 or more (11):
- XM_015275457
- XM_015290534
- XM_015281300
- XM_015290737
- XM_015291547
- XM_015300825
- XM_015284635
- XM_003641125
- XM_015301418
- XM_015295971
- XM_015290738
